Gene list: signal recognition particle
Species: Homo sapiens
Database: Harmonizome dataset COMPARTMENTS Curated Protein Localization Evidence Scores
Description: A complex of protein and RNA which facilitates translocation of proteins across membranes. (Gene Ontology, GO_0048500)
Set type: cellular component
Association: protein-cellular component associations by integrating evidence from manual literature curation
Measurement: association by literature curation

Genes (7):
SRP54 SRP68 SRP14 SRP19 SRP9P1 SRP9 SRP72
